Transcription factor: ZNF250 (zinc finger protein 250)
Species: Homo sapiens
Database: ChEA3 tissue library, upper GI
Content: genes co-expressed with the factor in samples of this tissue

Co-expressed genes (300):
RPL31P57 GARRE1 GPAM SLC25A35 RP11-34P1.2 AC090286.2 RAB4B CTA-253N17.1 HMGB1P35 HNRNPA3P11 VPS50 RP11-84H6.1 SHPK DIP2C-AS1 WDR64 RP3-382I10.7 APOM RPSAP18 RGPD4 BMPR1A IRS4 UBE2V1P1 SMAP1 HSPE1P27 PLEKHA4
NEDD8-MDP1 ATP8A2P1 RP11-478C6.6 UBE2SP2 RP11-302B13.5 MRPL53P1 IGFL4 ZNF213 LRRC47 AKR1B1P7 RPL21P47 RP11-351O1.3 LIPJ ZNF37A ELOVL3 RPS10P16 CCDC150 SHISAL1 NONOP2 MAP4K1 OXNAD1 FNTA THRSP SPOCD1 RPL9P25
AC005776.1 DAP3P1 KRT8P39 AC015688.3 RP11-530A18.1 COX18 RP3-514P16.1 RP11-289K10.1 GYG2P1 CCDC144A FTLP6 CAPN7 FRG1HP CDH9 RP11-1212A22.7 ZNF502 RP11-1099M24.7 TPT1P9 RP11-760D2.7 ZNF287 PRMT2IP IFT122 JOSD2 ZNF767P RP11-760D2.13
KBTBD11-OT1 SLC1A7 SZT2 RP11-401L13.4 SLC5A5 RP11-972K6.1 ZNF738 SH3BP5 MMP11 CSNK1A1L CSNK2A3 RP11-51L5.7 FKBP4P6 RP5-1119A7.11 LYPD5 YME1L1P1 RP11-261C10.8 AC008072.1 BDH2P1 CTAGE9 RP11-1217F2.9 DYNLL1P3 GIGYF2 AP000654.5 RP5-972B16.2
TM6SF1 ZNF222 PCDHA14 TBC1D22B DNAJC19P9 ASIP RNF6 ARHGEF37 ZNF329 CIART ISLR2 CUL7 ZNF680 KLF2P1 CFP ARHGAP22 ZNF322P1 RP11-411B10.4 CIDECP1 DNAJC24 IGHV3-13 ZBTB40 PGAM4 TNFSF14 RAB43P1
ANKRD36BP2 ZNF483 RP11-302B13.1 RP11-362F19.2 NXPH3 EPHA10 MEI1 ARHGAP26 RP11-147I3.1 PIRT MGAT3 ZRSR2 RP11-320L11.2 AD000671.6 KCNH1 EPB41 SLC36A2 ITGAL MYH7B SLC43A2 STMP1 AF165138.7 AC011380.8 DEFB122 RCAN2
CYB5R5 RDH5 RP11-887P2.3 OR6C71P IL6STP1 CYP2AB1P GRIK2 COG8 RP11-341N2.5 LGALS17A PCDHGC5 TTLL2 UQCRFS1P1 TRIM26BP ASPDH COLEC11 MED14 ACADL TRIM42 DOCK4 INMT FGD2 KCNV1 CHIA FAM197Y3
CCR7 CTC-359D24.3 FAM197Y7 CTD-2192J16.24 PCDHGB2 ITGB1P1 CRB3P1 RP11-32B5.2 CASP16P RP11-545J16.1 YWHAZP3 CXXC4 PDCD2L OR5P3 CSTL1 NPPA DHRS12 PHF11 RP4-785G19.2 NLRP12 ZNF704 SHANK1 PMS2P9 RP11-849F2.10 USP33
SLC23A3 CTD-2319I12.10 NPM1P41 RP4-799P18.5 ACSM2A LRRC37A5P ELAPOR1 GGA1 PHKB CA5A DRAM1 CATSPERG INTU RNF212 PDILT CCDC169 ZFPL1 DZANK1 USP44 ARHGEF33 E4F1 PNRC2P1 SSX3 RP4-765C7.2 HOXD8
SUDS3P1 C2CD4D KIF21B ACOT11 KRABD4 RASGRP3 GUCY1A2 LRRC36 ST18 SATB1 MCF2L2 TNFSF13B PLA2G2C GNB5 RP3-486I3.4 INSYN1 TEAD2 GPR22 SPAG4 SVOP ABCC9 RP1-47A17.1 ALPK1 PAK3 TATDN2P2
PSIP1 DCX COMMD4 KGD4 C5AR2 RP11-497H16.8 TADA3 CLDN19 ITGB1BP1 CILK1 NUCKS1P1 MPHOSPH8 TEX10 FMN2 FZD9 ZNF562 G6PC2 RASEF CAMK1G AP006285.1 AP006285.2 RP11-64B16.2 HERC2P8 ATF7IP2 SPATA25
ZNF708 GPR137C ZNF737 FRK FTO PEBP4 RTL1 TPSD1 FYN HERC2P5 RP11-157L3.11 RP11-124G5.1 HS3ST2 USP32P2 HRCT1 PDIA2 NBPF8 RGL4 GOT1 UQCC6 PCDHB9 BEST3 PARP15 RBM7 GPRIN3
